Organism: Homo sapiens
Source: Enrichr library GeneSigDB
Set type: gene signatures transcribed from tables of published papers
Resource: https://pubmed.ncbi.nlm.nih.gov/22110038/

Genes (36):
AMYP1 ANO1 APOA1 APOBEC3G B4GALT1 C7 CAPN5 CEBPG CHL1 CHST2 COLEC11 DHRS2 ELAPOR1 GMPR GREB1 HLA-DRB1 HOXD1 HPN INHBB ITGA6 MAPK13 MATN2 PIWIL1 PLBD1 PRSS21
RYR1 SERPINA5 SLC25A1 SLC48A1 SLC7A11 SOX18 TCAP TOX TSPAN8 USF2 ZIM2

Gene set: 17346539-Table3
Study: PMID:17346539
